Organism: Homo sapiens
Source: miEAA, miRPathDB GO Biological process mature

microRNAs (14):
hsa-miR-130a-3p, hsa-miR-132-3p, hsa-miR-144-5p, hsa-miR-148a-3p, hsa-miR-153-3p, hsa-miR-210-3p, hsa-miR-30a-3p, hsa-miR-30e-3p, hsa-miR-328-3p, hsa-miR-34c-5p, hsa-miR-425-3p, hsa-miR-519a-3p, hsa-miR-519b-3p, hsa-miR-519c-3p

microRNA set: regulation of microtubule polymerization or depolymerization
